Mesenchymal stem cell, Tendon
Homo sapiens, CellMarker 2.0

Cell Ontology: CL:0000134
Tissue: Tendon
Condition: normal

Marker genes (24):
- ALCAM (activated leukocyte cell adhesion molecule): reported as CD166; company (PMID )
- ANPEP (alanyl aminopeptidase, membrane): reported as CD13; company (PMID )
- CD19 (CD19 molecule): company (PMID )
- CD34 (CD34 molecule): company (PMID )
- CD44 (CD44 molecule (IN blood group)): company (PMID )
- ENG (endoglin): company (PMID )
- ERBB2 (erb-b2 receptor tyrosine kinase 2): reported as CD340; company (PMID )
- ITGA4 (integrin subunit alpha 4): company (PMID )
- ITGA5 (integrin subunit alpha 5): reported as CD49e; company (PMID )
- ITGAV (integrin subunit alpha V): reported as CD51; company (PMID )
- ITGB1 (integrin subunit beta 1): reported as CD29; company (PMID )
- KIT (KIT proto-oncogene, receptor tyrosine kinase): reported as CD117; company (PMID )
- Ly6A/E: company (PMID )
- MME (membrane metalloendopeptidase): reported as CD10; company (PMID )
- NCAM1 (neural cell adhesion molecule 1): reported as CD56; company (PMID )
- NGFR (nerve growth factor receptor): reported as CD271; company (PMID )
- NT5E (5'-nucleotidase ecto): reported as CD73; company (PMID )
- PDGFRB (platelet derived growth factor receptor beta): company (PMID )
- PECAM1 (platelet and endothelial cell adhesion molecule 1): reported as CD31; company (PMID )
- PTPRC (protein tyrosine phosphatase receptor type C): reported as CD45; company (PMID )
- TFRC (transferrin receptor): reported as CD71; company (PMID )
- THY1 (Thy-1 cell surface antigen): reported as CD90; company (PMID )
- TNFRSF1A (TNF receptor superfamily member 1A): reported as CD120a; company (PMID )
- VCAM1 (vascular cell adhesion molecule 1): reported as CD106; company (PMID )
